Organism: Homo sapiens
Source: DISEASES (Jensen lab), knowledge channel; confidence from 1 to 5

Genes annotated directly (1):
- ABCA12 (ATP binding cassette subfamily A member 12): confidence 5, MedlinePlus

Term: autosomal recessive congenital ichthyosis 4B
An autosomal recessive congenital ichthyosis characterized by severe neonatal ichthyosis with bilateral ectropion and eclabium, flattened and rudimentary nose and ears, constricting bands around the extremities and frequently lethality during infancy that has material basis in homozygous or compound heterozygous mutation in the ABCA12 gene on chromosome 2q35.
Identifier: DOID:0060713
Synonyms: ARCI4B; congenital ichthyosis, autosomal recessive 4B (harlequin); harlequin baby syndrome; harlequin fetus; harlequin ichthyoses; harlequin ichthyosis
Parent terms: is a autosomal recessive congenital ichthyosis
